16597596-TableS6-2
Homo sapiens, Harmonizome dataset GeneSigDB Published Gene Signatures

Study: PMID:16597596
Link: http://genesigdb.org/genesigdb/signaturedetail.jsp?signatureId=16597596-TableS6-2
Set type: PubMedID
Association: gene-PubMedID associations by PubMedID of publication reporting gene signature
Measurement: association by data aggregation

Genes (14):
- IRX5 (iroquois homeobox 5)
- HLA-DMA (major histocompatibility complex, class II, DM alpha)
- SERPINB6 (serpin family B member 6)
- RASGRP3 (RAS guanyl releasing protein 3)
- ACSM3 (acyl-CoA synthetase medium chain family member 3)
- HLA-DPA1 (major histocompatibility complex, class II, DP alpha 1)
- COL4A5 (collagen type IV alpha 5 chain)
- HLA-DPB1 (major histocompatibility complex, class II, DP beta 1)
- FOXC1 (forkhead box C1)
- LTBP1 (latent transforming growth factor beta binding protein 1)
- FTO (FTO alpha-ketoglutarate dependent dioxygenase)
- CD74 (CD74 molecule)
- CASP3 (caspase 3)
- HLA-DRB3 (major histocompatibility complex, class II, DR beta 3)
